GABA shunt
Gallus gallus, Gene Ontology annotations

The chemical reactions and pathways resulting in the formation of succinate from L-glutamate via gamma-aminobutyrate (GABA), bypassing two steps of the TCA cycle. It operates through the sequential conversion of glutamate to GABA by glutamate decarboxylase, transamination of GABA to succinic semialdehyde by GABA transaminase, and oxidation of succinic semialdehyde to succinate by succinate semialdehyde dehydrogenase.

Identifier: GO:0006540
Synonyms: 4-aminobutyrate shunt; gamma aminobutyrate shunt; gamma-aminobutyrate shunt; glutamate decarboxylation to succinate
Parent terms: is a succinate metabolic process; is a glutamate metabolic process; is a proteinogenic amino acid metabolic process
Aspect: biological process
Evidence codes: IBA biological aspect of ancestor; IEA electronic annotation; ISS sequence or structural similarity

Genes annotated directly (4):
- ABAT (4-aminobutyrate aminotransferase): involved in, IEA
- ALDH5A1 (aldehyde dehydrogenase 5 family member A1): involved in, IEA
- ALDH1A1 (aldehyde dehydrogenase 1 family member A1): involved in, ISS
- GAD2 (glutamate decarboxylase 2): involved in, IBA
